Relations of Homo sapiens SNORA73A in curated interaction databases, through Pathway Commons

SNORA73A interacts with RNA18S5 (IntAct) [PMID 27184079]; RNA28S5 (IntAct) [PMID 27184079]; SIRT7 (BioGRID) [PMID 26867678]; TRIM25 (BioGRID) [PMID 29117863]; UBR5 (BioGRID) [PMID 31365120].